Disease: Rothmund-Thomson syndrome
Species: Homo sapiens
Database: Rat Genome Database disease ontology annotations
Description: A skin disease characterized by poikiloderma, congenital bone defects, and an increased risk of osteosarcoma in childhood and skin cancer later in life that has material basis in homozygous or compound heterozygous mutation in the DNA helicase gene RECQL4 on chromosome 8q24.
Identifier: DOID:2732
Synonyms: congenital poikiloderma; poikiloderma congenitale; poikiloderma congenitale of Rothmund-Thomson; poikiloderma congenitales; poikiloderma of Rothmund Thomson; Rothmund-Thomson poikiloderma
Parent terms: is a syndrome; is a Skin Abnormalities; is a Infant, Newborn, Diseases; is a Genetic Skin Diseases; is a DNA Repair-Deficiency Disorders
Child terms with annotated genes: rapadilino syndrome (1); Rothmund-Thomson Syndrome Type 1 (1); Rothmund-Thomson Syndrome Type 2 (2)
Evidence codes: EXP inferred from experiment; IAGP association of genotype and phenotype; ISS sequence or structural similarity

Genes annotated directly (2):
- DNA2 (DNA replication helicase/nuclease 2): IAGP from ClinVar PMID:25741868
- RECQL4 (RecQ like helicase 4): EXP from CTD PMID:18616953; IAGP from ClinVar PMID:10319867; IAGP PMID:10678659; 6 more

Further genes annotated to more specific terms (1):
- ANAPC1 (anaphase promoting complex subunit 1)
